Disease: Thick rib
Species: Homo sapiens
Database: DisGeNET, all sources
UMLS: C0426820
Class: Finding

Score 0.1 to 0.3 (6):
- GLB1 (galactosidase beta 1)
- GNS (glucosamine (N-acetyl)-6-sulfatase)
- NAGLU (N-acetyl-alpha-glucosaminidase)
- SGSH (N-sulfoglucosamine sulfohydrolase)
- SOST (sclerostin)
- HGSNAT (heparan-alpha-glucosaminide N-acetyltransferase)
